Transcription factor: HNRNPUL1 (heterogeneous nuclear ribonucleoprotein U like 1)
Species: Homo sapiens
Database: TransmiR v3, ChIP-seq

Level 1: binding at a predicted promoter (21):
hsa-mir-10396a, hsa-mir-10396b, hsa-mir-10401, hsa-mir-106b, hsa-mir-12136, hsa-mir-1224, hsa-mir-1302-10, hsa-mir-1302-3, hsa-mir-15a, hsa-mir-16-1, hsa-mir-25, hsa-mir-3178, hsa-mir-3613, hsa-mir-3648-1, hsa-mir-3648-2, hsa-mir-4477a, hsa-mir-6724-1, hsa-mir-6724-3, hsa-mir-6724-4, hsa-mir-93, hsa-mir-9986

Level 2: binding at a promoter supported by high-throughput data (6):
hsa-mir-647 hsa-mir-5001 hsa-mir-1914 hsa-mir-4485 hsa-mir-6848 hsa-mir-6859-3
